autophagosome maturation
Schizosaccharomyces pombe, Gene Ontology annotations

Removal of PI3P and Atg8/LC3 after the closure of the phagophore and before the fusion with the endosome/lysosome (e.g. mammals and insects) or vacuole (yeast), and that very likely destabilizes other Atg proteins and thus enables their efficient dissociation and recycling.

Identifier: GO:0097352
Synonyms: autophagic vacuole fusion; autophagic vacuole maturation
Parent terms: is a protein-containing complex disassembly; part of macroautophagy
Child terms with annotated genes: autophagosome membrane docking (1)
Aspect: biological process
Evidence codes: IBA biological aspect of ancestor

Genes annotated directly: involved in, IBA (4):
- atg12 (autophagy-associated ubiquitin-like modifier Atg12)
- atg8 (autophagy-associated protein Atg8)
- cdc48 (AAA family ATPase CDC48)
- vam6 (guanyl-nucleotide exchange factor Vam6)

Further genes annotated to more specific terms (1):
atg14
